TRAPPC11 (Homo sapiens): relations recorded in curated interaction databases

TRAPPC11 interacts with ADGRG2 (HPRD) [PMID 15174051]; ADRA1B (HPRD) [PMID 15174051]; AGA (HPRD) [PMID 15174051]; AHSG (HPRD) [PMID 15174051]; ALB (IntAct/BioGRID/HPRD) [PMID 15174051]; AMPD3 (HPRD) [PMID 15174051]; AP1M1 (HPRD) [PMID 15174051]; AP4E1 (HPRD) [PMID 15174051]; APOA1 (HPRD) [PMID 15174051]; APOA2 (HPRD) [PMID 15174051]; APOA4 (HPRD) [PMID 15174051]; APOC1 (HPRD) [PMID 15174051]; APOC2 (HPRD) [PMID 15174051]; APOC3 (HPRD) [PMID 15174051]; APOE (HPRD) [PMID 15174051]; APPL1 (BioGRID) [PMID 35271311]; ARL6IP6 (BioGRID) [PMID 35271311]; ATG9A (BioGRID) [PMID 34369648]; ATM (HPRD) [PMID 15174051]; BAIAP2 (BioGRID) [PMID 35271311]; BARD1 (BioGRID) [PMID 22990118]; BBC3 (HPRD) [PMID 15174051]; BET1 (IntAct/BioGRID) [PMID 29568061]; CABLES1 (HPRD) [PMID 15174051]; CAD (DIP) [PMID 11805826].
TRAPPC11 interacts with CAMSAP3 (BioGRID) [PMID 35271311]; CAMTA1 (HPRD) [PMID 15174051]; CDC45 (HPRD) [PMID 15174051]; CDCP1 (HPRD) [PMID 15174051]; CEP44 (HPRD) [PMID 15174051]; CFB (HPRD) [PMID 15174051]; CFD (HPRD) [PMID 15174051]; CFH (HPRD) [PMID 15174051]; CHKB (HPRD) [PMID 15174051]; CLCA2 (HPRD) [PMID 15174051]; CMBL (BioGRID) [PMID 33961781]; CNOT1 (HPRD) [PMID 15174051]; CNPY3 (BioGRID) [PMID 36966971]; CRB1 (HPRD) [PMID 15174051]; CROT (HPRD) [PMID 15174051]; CST3 (HPRD) [PMID 15174051]; CTSL (HPRD) [PMID 15174051]; DCD (HPRD) [PMID 15174051]; DERL1 (HPRD) [PMID 15174051]; DGKG (HPRD) [PMID 15174051]; DICER1 (HPRD) [PMID 15174051]; DMD (HPRD) [PMID 15174051]; EBAG9 (BioGRID) [PMID 34079125]; F2 (HPRD) [PMID 15174051]; F7 (HPRD) [PMID 15174051].
TRAPPC11 interacts with FASN (DIP) [PMID 11805826]; FGA (HPRD) [PMID 15174051]; FN1 (HPRD) [PMID 15174051]; GAB2 (BioGRID) [PMID 33961781]; GABBR1 (HPRD) [PMID 15174051]; GARIN5B (HPRD) [PMID 15174051]; GCN1 (HPRD) [PMID 15174051]; GFAP (HPRD) [PMID 15174051]; GJC2 (HPRD) [PMID 15174051]; GRAP2 (HPRD) [PMID 15174051]; GSN (HPRD) [PMID 15174051]; GSPT2 (BioGRID) [PMID 35831314]; HDHD2 (HPRD) [PMID 16169070]; HP (HPRD) [PMID 15174051]; HPX (HPRD) [PMID 15174051]; IFITM3 (BioGRID) [PMID 34709727]; IGDCC4 (HPRD) [PMID 15174051]; IGHG1 (HPRD) [PMID 15174051]; IGKC (HPRD) [PMID 15174051]; ITGA2 (HPRD) [PMID 15174051]; ITGB5 (HPRD) [PMID 15174051]; ITIH1 (HPRD) [PMID 15174051]; JARID2 (HPRD) [PMID 15174051]; KCNMA1 (HPRD) [PMID 15174051]; KLC2 (BioGRID) [PMID 35271311].
TRAPPC11 interacts with KLHL14 (BioGRID) [PMID 33961781]; KLK3 (HPRD) [PMID 15174051]; KRT1 (HPRD) [PMID 15174051]; KRT10 (HPRD) [PMID 15174051]; KRT13 (HPRD) [PMID 15174051]; KRT14 (HPRD) [PMID 15174051]; KRT16 (HPRD) [PMID 15174051]; KRT5 (HPRD) [PMID 15174051]; KRT6A (HPRD) [PMID 15174051]; KRT6B (HPRD) [PMID 15174051]; KRT8 (IntAct/BioGRID) [PMID 30021884]; KRT9 (HPRD) [PMID 15174051]; LAMP1 (IntAct/BioGRID) [PMID 29568061]; LAT (HPRD) [PMID 15174051]; LDB3 (HPRD) [PMID 15174051]; MARK2 (BioGRID) [PMID 35271311]; MIA2 (HPRD) [PMID 15174051]; MYL4 (HPRD) [PMID 15174051]; NCOA3 (HPRD) [PMID 15174051]; NLRC4 (HPRD) [PMID 15174051]; NPHS1 (HPRD) [PMID 15174051]; NR3C1 (BioGRID) [PMID 31182584]; NTRK1 (BioGRID) [PMID 25921289]; OBSL1 (HPRD) [PMID 15174051]; OR2T6 (HPRD) [PMID 15174051].
TRAPPC11 interacts with OR3A2 (HPRD) [PMID 15174051]; OR8D2 (HPRD) [PMID 15174051]; OTUB2 (BioGRID) [PMID 33961781]; PALB2 (HPRD) [PMID 15174051]; PCDH1 (HPRD) [PMID 15174051]; PCED1B (HPRD) [PMID 15174051]; PDE4B (HPRD) [PMID 15174051]; PDZRN4 (HPRD) [PMID 15174051]; PEG3 (HPRD) [PMID 15174051]; PF4V1 (HPRD) [PMID 15174051]; PLA2G4F (HPRD) [PMID 15174051]; PLAG1 (HPRD) [PMID 15174051]; POU6F2 (HPRD) [PMID 15174051]; PPBP (HPRD) [PMID 15174051]; PRG4 (HPRD) [PMID 15174051]; PRKN (BioGRID) [PMID 35256949]; PRSS3 (HPRD) [PMID 15174051]; PYGL (BioGRID) [PMID 35271311]; QTRT2 (HPRD) [PMID 15174051]; RAB43 (BioGRID) [PMID 33961781]; RACGAP1 (IntAct/BioGRID) [PMID 26496610]; RANBP2 (HPRD) [PMID 15174051]; RANBP3 (HPRD) [PMID 15174051]; RESF1 (HPRD) [PMID 15174051]; RLF (HPRD) [PMID 15174051].
TRAPPC11 interacts with RYR2 (HPRD) [PMID 15174051]; SACS (HPRD) [PMID 15174051]; SCAF1 (HPRD) [PMID 15174051]; SCN5A (HPRD) [PMID 15174051]; SEC61B (HPRD) [PMID 15174051]; SEMA6C (HPRD) [PMID 15174051]; SERPING1 (HPRD) [PMID 15174051]; SETX (HPRD) [PMID 15174051]; SGO2 (HPRD) [PMID 15174051]; SH3BP5 (HPRD) [PMID 15174051]; SLA2 (HPRD) [PMID 15174051]; SLC1A5 (HPRD) [PMID 15174051]; SLC25A13 (HPRD) [PMID 15174051]; SLC9A8 (HPRD) [PMID 15174051]; SORBS3 (HPRD) [PMID 15174051]; SPAST (HPRD) [PMID 15174051]; SPATA31A7 (HPRD) [PMID 15174051]; ST13 (HPRD) [PMID 15174051]; TBC1D14 (IntAct/BioGRID) [PMID 28514442, 33961781]; TECPR1 (IntAct/BioGRID) [PMID 20562859]; TGOLN2 (IntAct/BioGRID) [PMID 29568061]; THRAP3 (HPRD) [PMID 15174051]; TIAM1 (HPRD) [PMID 15174051]; TLN2 (HPRD) [PMID 15174051]; TMEM115 (HPRD) [PMID 15174051].
TRAPPC11 interacts with TP53 (BioGRID) [PMID 20308539]; TP63 (BioGRID) [PMID 20308539]; TP73 (BioGRID) [PMID 20308539]; TRAPPC1 (IntAct/DIP/BioGRID) [PMID 11805826, 21525244, 28514442, 33961781, 35271311]; TRAPPC10 (DIP) [PMID 11805826]; TRAPPC12 (IntAct/DIP/BioGRID) [PMID 11805826, 21525244, 26186194, 28514442, 33961781, 35271311]; TRAPPC13 (DIP/BioGRID) [PMID 11805826, 35271311]; TRAPPC2 (IntAct/DIP/BioGRID) [PMID 11805826, 21525244, 28514442, 33961781, 35271311]; TRAPPC2B (IntAct/DIP/BioGRID) [PMID 11805826, 21525244, 28514442, 33961781, 35271311]; TRAPPC2L (BioGRID) [PMID 21525244, 33961781, 35271311]; TRAPPC3 (DIP/BioGRID) [PMID 11805826, 21525244, 35271311]; TRAPPC3L (BioGRID) [PMID 21525244]; TRAPPC4 (DIP/BioGRID) [PMID 11805826, 21525244, 35271311, 35831314]; TRAPPC5 (IntAct/BioGRID) [PMID 28514442, 33961781, 35271311]; TRAPPC6A (DIP) [PMID 11805826]; TRAPPC6B (BioGRID) [PMID 33961781, 35271311]; TRAPPC8 (DIP/BioGRID) [PMID 11805826, 21525244, 35271311]; TRIM28 (BioGRID) [PMID 29955894]; TRIM67 (BioGRID) [PMID 36215168]; TSC22D1 (HPRD) [PMID 15174051]; TTN (HPRD) [PMID 15174051]; TTPAL (HPRD) [PMID 15174051]; TTR (HPRD) [PMID 15174051]; VIRMA (BioGRID) [PMID 29507755]; YWHAB (BioGRID) [PMID 35271311].
TRAPPC11 interacts with YWHAE (BioGRID) [PMID 35271311]; YWHAG (BioGRID) [PMID 35271311]; YWHAH (BioGRID) [PMID 35271311]; YWHAQ (BioGRID) [PMID 35271311]; YWHAZ (BioGRID) [PMID 35271311]; ZNF232 (HPRD) [PMID 15174051]; ZNF292 (HPRD) [PMID 15174051]; ZRANB1 (BioGRID) [PMID 35944360]; ZW10 (BioGRID) [PMID 35831314].
TRAPPC11 is in a complex with TRAPPC1 (IntAct/CORUM) [PMID 14681455, 21525244, 24917561, 27066478]; TRAPPC10 (CORUM) [PMID 21525244]; TRAPPC12 (IntAct/CORUM) [PMID 14681455, 21525244, 24917561, 27066478]; TRAPPC2 (IntAct/CORUM) [PMID 14681455, 21525244, 24917561, 27066478]; TRAPPC2B (IntAct) [PMID 14681455, 24917561, 27066478]; TRAPPC2L (IntAct/CORUM) [PMID 14681455, 21525244, 24917561, 27066478]; TRAPPC3 (IntAct/CORUM) [PMID 14681455, 21525244, 24917561, 27066478]; TRAPPC3L (CORUM) [PMID 21525244]; TRAPPC4 (IntAct/CORUM) [PMID 14681455, 21525244, 24917561, 27066478]; TRAPPC5 (IntAct/CORUM) [PMID 14681455, 21525244, 24917561, 27066478]; TRAPPC6A (IntAct/CORUM) [PMID 14681455, 21525244, 24917561, 27066478]; TRAPPC6B (CORUM) [PMID 21525244]; TRAPPC8 (IntAct/CORUM) [PMID 14681455, 21525244, 24917561, 27066478]; TRAPPC9 (CORUM) [PMID 21525244].